CAT tailing
Xenopus laevis, Gene Ontology annotations

The C-terminal elongation of 60S-anchored stalled nascent polypeptide chains with untemplated alanine and threonine tails (CAT tails). CAT tails participate in the recognition of stalled nascent chains by the ribosome quality control system.

Identifier: GO:0140708
Parent terms: is a cytoplasmic translational elongation; part of rescue of stalled cytosolic ribosome; part of ribosome-associated ubiquitin-dependent protein catabolic process
Aspect: biological process
Evidence codes: IEA electronic annotation

Genes annotated directly (1):
- nemf.L (nuclear export mediator factor L homeolog): acts upstream of or within, IEA
